Gene set: PMC5093088-NIHMS772958-supplement-11.docx-3-Supplementary Table 4 Apoptosis Related Genes Involved In SALL4 Transgenic Mouse And Human CD34 Cells SALL4
Species: Homo sapiens
Database: Enrichr library Rummagene transcription factors
Study: PMC5093088
Set type: gene sets mined from supplementary tables of open-access papers
Resource: https://rummagene.com/

Genes (18):
- ALOX12 (arachidonate 12-lipoxygenase, 12S type)
- AXL (AXL receptor tyrosine kinase)
- BCL2 (BCL2 apoptosis regulator)
- BGN (biglycan)
- CRP (C-reactive protein)
- CXCL12 (C-X-C motif chemokine ligand 12)
- GAS6 (growth arrest specific 6)
- HLF (HLF transcription factor, PAR bZIP family member)
- ITGA5 (integrin subunit alpha 5)
- ITGB5 (integrin subunit beta 5)
- KITLG (KIT ligand)
- LEPR (leptin receptor)
- MMP8 (matrix metallopeptidase 8)
- MPL (MPL proto-oncogene, thrombopoietin receptor)
- NCOA1 (nuclear receptor coactivator 1)
- SHH (sonic hedgehog signaling molecule)
- SNAI2 (snail family transcriptional repressor 2)
- TGFA (transforming growth factor alpha)
